Transcription factor: Tfap2a (transcription factor AP-2 alpha)
Species: Rattus norvegicus
Database: TransmiR v3, literature

Repressed microRNAs (1):
- rno-mir-126: PC-12, ChIP; PMID 33264079
